# ventral nerve cord

Organism: Caenorhabditis elegans
Source: WormEnrichr library Anatomy AutoRIF Predicted zscore
Set type: genes predicted for the term from their co-expression with genes already linked to it

Genes (200):
unc-9, spv-1, egl-2, gpa-7, tpa-1, ida-1, F28E10.1, egl-30, mfsd-6, kcnl-1, ckr-2, jph-1, unc-64, plc-1, madd-4, gpb-1, pde-4, che-12, abts-3, gar-2, sem-4, jnk-1, cab-1, hif-1, arcp-1,
camt-1, rgs-6, lin-59, pitp-1, unc-103, jip-1, nssp-70, syd-1, rpy-1, C03H5.6, nlr-1, clip-1, F21D12.3, sma-9, rhgf-1, dmsr-8, frm-3, mec-1, lad-2, rimb-1, acy-1, dgk-1, glc-3, Y73F8A.5, ldb-1,
hlh-30, olrn-1, ubc-17, sipa-1, unc-86, ptp-1, rpm-1, nlg-1, H10E21.5, unc-10, exc-7, gbb-1, rab-3, unc-41, hda-4, twk-2, gogo-1, DH11.5, ilcr-1, nep-21, tyra-3, zag-1, hlb-1, egl-10, gbb-2,
unc-77, aex-3, atgp-1, kin-1, ccb-1, tag-180, C02B10.3, nhr-1, lge-1, kin-2, rig-3, jac-1, cest-19, sol-1, apa-2, ptl-1, Y64G10A.7, syg-1, max-1, gpcp-1, cha-1, ctbp-1, nrx-1, shn-1, exp-2,
unc-14, klc-2, T28D6.4, unc-2, lrch-1, H01G02.3, unc-36, T28D6.5, trk-1, madd-2, ptp-3, ZK287.1, inx-1, snt-4, bug-1, tmc-1, lgc-39, sup-37, zoo-1, pde-1, unc-53, unc-73, unc-70, dyc-1, tbc-16,
unc-80, frm-8, lev-10, F10E7.9, F32B5.7, prhg-1, F33G12.6, C29H12.6, ZK265.7, egl-19, dgk-5, T13H5.1, ZC581.9, K09F5.6, tom-1, dgk-3, cdka-1, dop-5, marc-5, gfrl-1, fmil-1, F54E4.3, zfh-2, Y54G2A.26, daf-5,
K05F1.6, ncam-1, B0198.3, spc-1, clh-2, lin-14, qui-1, rbf-1, rig-1, unc-79, W03G11.4, ddr-2, cpna-5, unc-1, pag-3, W05H12.1, mapk-15, miz-1, mpz-1, egl-8, unc-104, lim-9, F54G2.1, slo-1, cmk-1,
kin-29, sad-1, cfi-1, nrsn-1, mig-39, pghm-1, ncx-4, unc-43, cdk-14, unc-18, H11E01.3, plx-2, seb-3, dep-1, dyn-1, nep-11, bam-2, T12A7.2, unc-7, unc-13, unc-44, tax-6, C26D10.6, Y43F8C.3, che-3
